Single-stranded nucleic acid binding R3H
Homo sapiens, Harmonizome dataset InterPro Predicted Protein Domain Annotations

Link: https://www.ebi.ac.uk/interpro/entry/IPR001374
Set type: protein domain
Association: protein-protein domain associations by sequence similarity to domain signatures
Measurement: association by computational motif search

Genes (11):
- ARPP21 (cAMP regulated phosphoprotein 21)
- IGHMBP2 (immunoglobulin mu DNA binding protein 2)
- NFX1 (nuclear transcription factor, X-box binding 1)
- NKRF (NFKB repressing factor)
- PARN (poly(A)-specific ribonuclease)
- R3HCC1 (R3H domain and coiled-coil containing 1)
- R3HDM1 (R3H domain containing 1)
- R3HDM2 (R3H domain containing 2)
- R3HDM4 (R3H domain containing 4)
- SPAG7 (sperm associated antigen 7)
- YTHDC2 (YTH N6-methyladenosine RNA binding protein C2)
